Factor: Terf1 (telomeric repeat binding factor 1)
Species: Mus musculus
Database: ChIP-Atlas target genes
Method: ChIP-seq peaks within 1 kb of the transcription start site, averaged over public experiments; at most 1,000 genes are listed

Genes ranked by mean peak score (105):
Oasl1, Rapgef1, Asmt, Rnf187, Denr, Qrich1, Styxl1, Mdh2, Taf6, Cnpy4, Cdk12, Nipsnap2, Wasf1, Cdc40, Gins4, Prepl, Camkmt, Cdca7, Scamp5, Npas4, Rbm39, Riok2, Rraga, Eapp, Sh3glb1,
Lta4h, Adprs, Golm2, Rps3a1, Arf3, Mms22l, Zzz3, Dux, Rps19, Plekhg4, Ankfy1, Agbl5, Atp5mc2, Tas1r1, Nol9, Ostc, Akap11, Mynn, Wdr77, Atp5pb, Banp, Nudt15, Kdm3b, Ilf2, Rpl32,
Mettl26, Dhrs13, Ercc6l2, Tubgcp5, Arid5b, Ddhd2, Mapk14, Top1mt, Nsun3, Mcts2, Marchf7, Herc1, Tti2, Vps36, Rab11a, Dffb, Cep104, Cacng2, Mob1a, Uhrf2, Prmt5, Nptn, Ccdc107, Eif4a3, Slc39a10,
Med4, Alyref2, Dlgap3, Cenpu, Supt5, Ube2d3, Haspin, Gtf3c6, Scrt2, Man2b2, Glra1, Pkn3, B3glct, Phf5a, Aco2, Micos10, Sfi1, Nudt1, Man2a2, Dnajc11, Puf60, Cep164, Vdac3, Psmd5, Plekhg2,
Fbxo31, Txnip, Sugp1, Mau2, Hamp
